Adaptive immunity
Homo sapiens, Human Protein Atlas

Genes (436):
ADGRE1 AKIRIN2 ALCAM ANXA1 ARG1 ARG2 BCL10 BTK BTLA BTN3A1 BTN3A2 BTN3A3 BTNL8 C1QBP CAMK4 CARD9 CD160 CD19 CD1A CD1B CD1C CD1E CD209 CD244 CD247
CD274 CD3D CD3E CD3G CD4 CD6 CD7 CD74 CD79A CD79B CD81 CD84 CD86 CD8A CD8B CD8B2 CLEC10A CLEC4A CLEC4C CLEC4D CLEC4M CLEC6A CRACR2A CRTAM CSK
CTLA4 CTNNBL1 CX3CR1 DBNL DCLRE1C EIF2AK4 EOMES ERAP1 ERAP2 FBXO38 FCAMR FCRL4 FGA FGB FGL1 FYN GPR183 HAVCR2 HLA-A HLA-B HLA-C HLA-DMA HLA-DMB HLA-DOA HLA-DOB
HLA-DPA1 HLA-DPB1 HLA-DQA1 HLA-DQA2 HLA-DQB2 HLA-DRA HLA-DRB1 HLA-DRB5 HLA-E HMGB1 HMHB1 ICOSLG IGHA1 IGHA2 IGHD1-1 IGHE IGHG1 IGHG2 IGHG4 IGHJ1 IGHM IGHV1-18 IGHV1-2 IGHV1-24 IGHV1-3
IGHV1-45 IGHV1-46 IGHV1-58 IGHV1-69 IGHV1-69-2 IGHV1-69D IGHV2-26 IGHV2-5 IGHV2-70 IGHV2-70D IGHV3-11 IGHV3-13 IGHV3-15 IGHV3-16 IGHV3-20 IGHV3-21 IGHV3-23 IGHV3-30 IGHV3-33 IGHV3-35 IGHV3-38 IGHV3-43 IGHV3-48 IGHV3-49 IGHV3-53
IGHV3-64 IGHV3-64D IGHV3-66 IGHV3-7 IGHV3-72 IGHV3-73 IGHV3-74 IGHV4-28 IGHV4-30-2 IGHV4-34 IGHV4-39 IGHV4-4 IGHV4-59 IGHV4-61 IGHV5-10-1 IGHV5-51 IGHV6-1 IGHV7-4-1 IGHV7-81 IGKJ1 IGKV1-12 IGKV1-16 IGKV1-17 IGKV1-27 IGKV1-33
IGKV1-37 IGKV1-39 IGKV1-5 IGKV1-6 IGKV1-8 IGKV1-9 IGKV1D-12 IGKV1D-13 IGKV1D-16 IGKV1D-17 IGKV1D-33 IGKV1D-37 IGKV1D-39 IGKV1D-42 IGKV1D-43 IGKV1D-8 IGKV2-24 IGKV2-28 IGKV2-30 IGKV2-40 IGKV2D-24 IGKV2D-26 IGKV2D-28 IGKV2D-29 IGKV2D-30
IGKV2D-40 IGKV3-11 IGKV3-15 IGKV3-20 IGKV3-7 IGKV3D-11 IGKV3D-15 IGKV3D-20 IGKV3D-7 IGKV4-1 IGKV5-2 IGKV6-21 IGKV6D-21 IGKV6D-41 IGLC2 IGLC3 IGLJ1 IGLV1-36 IGLV1-40 IGLV1-44 IGLV1-47 IGLV1-50 IGLV1-51 IGLV10-54 IGLV11-55
IGLV2-11 IGLV2-14 IGLV2-18 IGLV2-23 IGLV2-33 IGLV2-8 IGLV3-1 IGLV3-10 IGLV3-12 IGLV3-16 IGLV3-19 IGLV3-21 IGLV3-22 IGLV3-25 IGLV3-27 IGLV3-32 IGLV3-9 IGLV4-3 IGLV4-60 IGLV4-69 IGLV5-37 IGLV5-45 IGLV5-48 IGLV5-52 IGLV6-57
IGLV7-43 IGLV7-46 IGLV8-61 IGLV9-49 IL17A IL17F IL17RA IL2 IL40 IL4I1 ITK JAK2 JAK3 KLRC1 KLRC2 KLRD1 KLRK1 LAG3 LAIR1 LAMP3 LAT LAT2 LAX1 LILRA1 LILRA6
LILRB2 LILRB3 LILRB4 LILRB5 LIME1 LOC102723407 LY9 LYN MARCHF8 MCOLN1 MCOLN2 MICB MPEG1 MYO1G NLRP10 NOD2 ORAI1 OTUB1 OTUD7B PAG1 PDCD1 PDCD1LG2 PDIA3 PIK3CD PRDM1
PRKCB PRKD2 PRR7 PTK2B RIPK2 RNF125 RNF19B SEMA4A SH2D1A SH2D1B SIGLEC10 SIT1 SKAP1 SLAMF1 SLAMF6 SLAMF7 SYK TAP1 TAP2 TARM1 TEC TFE3 TFEB THEMIS TNFRSF13B
TNFRSF13C TNFRSF14 TNFRSF17 TNFRSF21 TNFSF18 TRAC TRAJ3 TRAJ31 TRAJ42 TRAT1 TRAV1-1 TRAV1-2 TRAV10 TRAV12-1 TRAV12-2 TRAV12-3 TRAV13-1 TRAV13-2 TRAV14DV4 TRAV16 TRAV17 TRAV18 TRAV19 TRAV2 TRAV20
TRAV21 TRAV22 TRAV23DV6 TRAV24 TRAV25 TRAV26-1 TRAV26-2 TRAV27 TRAV29DV5 TRAV3 TRAV30 TRAV34 TRAV36DV7 TRAV38-1 TRAV38-2DV8 TRAV39 TRAV4 TRAV40 TRAV41 TRAV5 TRAV6 TRAV7 TRAV8-1 TRAV8-2 TRAV8-3
TRAV8-4 TRAV8-6 TRAV9-1 TRAV9-2 TRBC1 TRBC2 TRBD1 TRBJ1-1 TRBJ1-2 TRBJ1-3 TRBJ1-4 TRBJ1-5 TRBJ1-6 TRBJ2-1 TRBJ2-3 TRBJ2-7 TRBV10-1 TRBV10-2 TRBV10-3 TRBV11-1 TRBV11-3 TRBV12-3 TRBV12-4 TRBV12-5 TRBV13
TRBV14 TRBV16 TRBV17 TRBV18 TRBV19 TRBV2 TRBV20-1 TRBV23-1 TRBV24-1 TRBV25-1 TRBV27 TRBV28 TRBV29-1 TRBV3-1 TRBV30 TRBV4-1 TRBV4-2 TRBV5-1 TRBV5-3 TRBV5-4 TRBV5-5 TRBV5-6 TRBV5-7 TRBV6-1 TRBV6-3
TRBV6-4 TRBV6-5 TRBV6-6 TRBV6-7 TRBV6-8 TRBV7-1 TRBV7-2 TRBV7-3 TRBV7-4 TRBV7-6 TRBV7-7 TRBV7-9 TRBV9 TRDC TRDD1 TRDJ1 TRDV1 TRDV2 TRDV3 TREM1 TRGJ1 TRGV1 TRGV10 TRGV11 TRGV2
TRGV3 TRGV4 TRGV5 TRGV8 TRGV9 TRPM4 TXK UNC93B1 VTCN1 ZAP70 ZNF683
